Organism: Homo sapiens
Source: Harmonizome dataset NURSA Protein Complexes
Set type: protein complex
Association: protein-protein complex associations by identification of protein in complex recovered using IP-MS
Measurement: protein complex by immuno-precipitation followed by mass spectrometry

Genes (124):
- ACTA1 (actin alpha 1, skeletal muscle)
- ACTB (actin beta)
- ACTBL2 (actin beta like 2)
- ACTC1 (actin alpha cardiac muscle 1)
- ACTN3 (actinin alpha 3)
- ACTN4 (actinin alpha 4)
- AIMP2 (aminoacyl tRNA synthetase complex interacting multifunctional protein 2)
- ALDH16A1 (aldehyde dehydrogenase 16 family member A1)
- CAD (carbamoyl-phosphate synthetase 2, aspartate transcarbamylase, and dihydroorotase)
- CCAR2 (cell cycle and apoptosis regulator 2)
- CCM2L (CCM2 like scaffold protein)
- CCNL2 (cyclin L2)
- CCT2 (chaperonin containing TCP1 subunit 2)
- CCT3 (chaperonin containing TCP1 subunit 3)
- CCT4 (chaperonin containing TCP1 subunit 4)
- CCT5 (chaperonin containing TCP1 subunit 5)
- CCT6A (chaperonin containing TCP1 subunit 6A)
- CCT7 (chaperonin containing TCP1 subunit 7)
- CCT8 (chaperonin containing TCP1 subunit 8)
- CGGBP1 (CGG triplet repeat binding protein 1)
- COPZ1 (coat protein complex I subunit zeta 1)
- CORO1C (coronin 1C)
- CRBN (cereblon)
- CSE1L (chromosome segregation 1 like)
- DARS1 (aspartyl-tRNA synthetase 1)
- DAXX (death domain associated protein)
- DCD (dermcidin)
- DDB1 (damage specific DNA binding protein 1)
- DSG1 (desmoglein 1)
- EEF1A1 (eukaryotic translation elongation factor 1 alpha 1)
- EEF1A2 (eukaryotic translation elongation factor 1 alpha 2)
- EEF1G (eukaryotic translation elongation factor 1 gamma)
- EIF3K (eukaryotic translation initiation factor 3 subunit K)
- EIF3L (eukaryotic translation initiation factor 3 subunit L)
- EIF4A3 (eukaryotic translation initiation factor 4A3)
- ELOB (elongin B)
- ELOC (elongin C)
- EPRS1 (glutamyl-prolyl-tRNA synthetase 1)
- FASN (fatty acid synthase)
- FEN1 (flap structure-specific endonuclease 1)
- FERMT2 (FERM domain containing kindlin 2)
- FLG (filaggrin)
- FLNA (filamin A)
- FLNB (filamin B)
- FSCN1 (fascin actin-bundling protein 1)
- GAPDH (glyceraldehyde-3-phosphate dehydrogenase)
- H2AC8 (H2A clustered histone 8)
- HNRNPU (heterogeneous nuclear ribonucleoprotein U)
- HRNR (hornerin)
- HSP90AA1 (heat shock protein 90 alpha family class A member 1)
- HSP90AB1 (heat shock protein 90 alpha family class B member 1)
- HSP90B1 (heat shock protein 90 beta family member 1)
- HSPA1B (heat shock protein family A (Hsp70) member 1B)
- HSPA5 (heat shock protein family A (Hsp70) member 5)
- HSPA6 (heat shock protein family A (Hsp70) member 6)
- HSPA8 (heat shock protein family A (Hsp70) member 8)
- HSPB1 (heat shock protein family B (small) member 1)
- HSPD1 (heat shock protein family D (Hsp60) member 1)
- IARS1 (isoleucyl-tRNA synthetase 1)
- IPO7 (importin 7)
- IQGAP1 (IQ motif containing GTPase activating protein 1)
- IQGAP3 (IQ motif containing GTPase activating protein 3)
- KARS1 (lysyl-tRNA synthetase 1)
- KIF11 (kinesin family member 11)
- KPNA1 (karyopherin subunit alpha 1)
- KPNB1 (karyopherin subunit beta 1)
- LARS1 (leucyl-tRNA synthetase 1)
- LDLRAP1 (low density lipoprotein receptor adaptor protein 1)
- MAGED2 (MAGE family member D2)
- MARS1 (methionyl-tRNA synthetase 1)
- MYH9 (myosin heavy chain 9)
- MYL12A (myosin light chain 12A)
- MYL6 (myosin light chain 6)
- MYO18A (myosin XVIIIA)
- MYO1E (myosin IE)
- MYO1F (myosin IF)
- MYO6 (myosin VI)
- OXSR1 (oxidative stress responsive kinase 1)
- PCBP1 (poly(rC) binding protein 1)
- PCMT1 (protein-L-isoaspartate (D-aspartate) O-methyltransferase)
- PCMTD1 (protein-L-isoaspartate (D-aspartate) O-methyltransferase domain containing 1)
- PDCD6IP (programmed cell death 6 interacting protein)
- PFKP (phosphofructokinase, platelet)
- PKM (pyruvate kinase M1/2)
- POLD1 (DNA polymerase delta 1, catalytic subunit)
- PPP1R12A (protein phosphatase 1 regulatory subunit 12A)
- PSMA5 (proteasome 20S subunit alpha 5)
- PSMA7 (proteasome 20S subunit alpha 7)
- PSMD3 (proteasome 26S subunit, non-ATPase 3)
- RARS1 (arginyl-tRNA synthetase 1)
- RPL11 (ribosomal protein L11)
- RPL12 (ribosomal protein L12)
- RPL14 (ribosomal protein L14)
- RPL18 (ribosomal protein L18)
- RPL19 (ribosomal protein L19)
- RPL21 (ribosomal protein L21)
- RPL27 (ribosomal protein L27)
- RPL31 (ribosomal protein L31)
- RPLP1 (ribosomal protein lateral stalk subunit P1)
- RPLP2 (ribosomal protein lateral stalk subunit P2)
- RPS27A (ribosomal protein S27a)
- RPS8 (ribosomal protein S8)
- RRM2 (ribonucleotide reductase regulatory subunit M2)
- S100A9 (S100 calcium binding protein A9)
- SPTAN1 (spectrin alpha, non-erythrocytic 1)
- SRP14 (signal recognition particle 14)
- STIP1 (stress induced phosphoprotein 1)
- TAGLN2 (transgelin 2)
- TCP1 (t-complex 1)
- THEMIS (thymocyte selection associated)
- TPM2 (tropomyosin 2)
- TPM3 (tropomyosin 3)
- TPM4 (tropomyosin 4)
- TRIM28 (tripartite motif containing 28)
- TUBA1B (tubulin alpha 1b)
- TUBA3E (tubulin alpha 3e)
- TUBA4A (tubulin alpha 4a)
- TUBB (tubulin beta class I)
- TUBB4B (tubulin beta 4B class IVb)
- UBE2K (ubiquitin conjugating enzyme E2 K)
- XRCC6 (X-ray repair cross complementing 6)
- YBX1 (Y-box binding protein 1)
- YKT6 (YKT6 vesicular SNARE protein)
- YWHAZ (tyrosine 3-monooxygenase/tryptophan 5-monooxygenase activation protein zeta)

Gene list: BL2390 (CUL4A)
